Organism: Homo sapiens
Source: miEAA, NPInter mature

microRNAs (10):
- hsa-miR-539-3p
- hsa-miR-190b-5p
- hsa-miR-532-3p
- hsa-miR-4770
- hsa-miR-154-3p
- hsa-miR-486-3p
- hsa-miR-190a-5p
- hsa-miR-143-3p
- hsa-miR-485-3p
- hsa-miR-6088

microRNA set: FLVCR1-AS1
